Organism: Mus musculus
Source: Enrichr library Allen Brain Atlas
Set type: genes expressed above or below the brain average in a brain structure
Resource: http://www.brain-map.org/

Up-regulated or higher (301):
Abcc6, Ablim2, Actn1, Acvr1c, Acvrl1, Acy1, Adcy5, Adora2a, Akap1, Alcam, Ano2, Ap1s1, Apln, Arf3, Arg2, Arhgef9, Arl4d, Arpp19, Arpp21, Atp2b1, ATP5J2-PTCD1, Atxn1, Avil, B3gnt2, Baiap2,
Bcl11b, Bcr, C2cd2l, C3ORF70, Ca11, Ca12, Hpca, Cacna1h, Cacna2d3, Cacnb1, Cacng4, Cbr3, Ccm2, Ccnd2, Ccng2, Cd4, Cdc42ep3, Cdhr3, Cdk19, Cebpd, Chmp1b, Chrm4, Chst11, Chst15, Clip4,
Cnot7, Cnr1, Cnst, Coch, Col6a1, Cpne5, Crybg3, Ctnna1, Cuzd1, Cyld, Cyria, D5Ertd579e, Dach1, Ddx5, Dgat2, Dgkb, Dgkh, Dgki, Dhx32, Dlgap2, Dlgap3, Dlx6, Doc2b, Dock10, Dock4,
Dolpp1, Dpy19l3, Drd1, Drd2, Efhc2, Efs, Egr1, Egr3, Egr4, Elmod1, Eml5, Emx1, Entpd1, Erlin1, Fam110b, Fam171a1, Fbxl16, Filip1, Flrt3, Foxo1, Frmd8, Gabra4, Gabrd, Gadd45b, Galnt13,
Gata3, Gcnt2, Gnal, Gnb4, Gnb5, Gng7, Gpr146, Gpr155, Gpr6, Gpr83, Gpr88, Gprin3, Gripap1, Grk5, Grm3, Gsg1l, Gucy1a1, Hoxb8, Htr1b, Id4, Inf2, Ippk, Itga5, Itgb1bp1, Itpr1,
Ivns1abp, Kazn, Kcna4, Kcna5, Kcnab1, Kcnip2, Kcnj2, Kcnj4, Kcnk2, Kcnq5, Kdm3a, KIAA1211L, KIAA1324, KIAA1462, Klf9, Klhl2, Lingo3, Lmo2, Lmo7, Lpl, Lrrk2, Man1a, Mchr1, Mef2a, Meis2,
MGC50722, Mme, Mn1, Myo1b, Necab2, Neto1, Ngef, Npas2, Npy2r, Nrg2, Ntrk1, Nup93, Opn1sw, Oprd1, OR11L1, Or8i2, Osbpl8, Otof, Otulinl, P4ha1, Pard3, Pbx3, Pcdhga10, Pcp4, Pde10a,
Pde7b, Pde8b, Pdpk1, Pdyn, Penk, Phactr1, Phyhip, Pik3c2b, Plcb1, Plcl2, Plekha5, Plk2, Plxnd1, Pmepa1, Pou3f4, Ppp1ca, Ppp1r16b, Ppp1r1b, Ppp1r2, Ppp1r7, Ppp1r9a, Ppp2r2a, Ppp2r5d, Ppp3ca, Ppp4r4,
Prkar2b, Prkcb, Prkch, Cap1, Ptk2b, Ptpn5, Pttg1ip, Rarb, Rasd2, Rasgef1a, Rasgef1b, Rasgrp2, Rbfox1, Rbm7, Rcn1, Rem2, Rgs2, Rgs20, Rgs7bp, Rgs9, Ric8b, Rnasel, Rps6ka4, Rps6ka5, Rragd,
Ryr1, S100pbp, Scn4b, Scube3, Sema5b, Serpina9, Serpine2, Sertad4, Sesn3, Sh2d5, Sh3rf2, Shb, Sipa1l1, Slc10a2, Slc17a8, Slc2a13, Slc35d3, Slc41a1, Slc4a4, Slc6a6, Slk, Smad4, Smarcd3, Smg5, Smpd3,
Sorbs1, Sowaha, Sox8, Spata13, Spata2l, Spats1, Spc24, Speg, Spock3, Spred1, Spry2, Srm, St8sia3, Stk26, Strn, Sumo3, Sun2, Syt14, Sytl5, Tac1, Tacr1, Tbc1d8, Tesc, Tet1, Thbs4,
Thsd7a, Tiam2, Tle4, Tlnrd1, Tmem88, Tmod1, Tnfrsf8, Tomm70a, Tpst1, Traip, Trerf1, Tsen34, Ttyh1, Tyro3, Unc79, Usp28, Usp3, Vrk1, Wdr17, Wfs1, Wnt2, Ypel2, Zdhhc14, Zfp385b, Zfyve28,
Zswim6

Down-regulated or lower (300):
Cmtm4 Spr Slc39a14 Trmu Traf7 Stat3 Ppard Aqp9 Idua Eif3f Ltbp3 Tcp11l1 Pparg Kcnj8 Cog5 Podxl2 Srprb Dennd4b Agrn Cdk14 Pdk3 Aard Gpaa1 Sncg Laptm4a
Cdkl1 Mmaa Arid5b Hax1 Tymp Gtf2b Cds2 Cdk2ap1 Copa Col16a1 Agap3 Syt13 Bex3 Tmem25 Igdcc4 Mul1 Kif5a Usp8 Tmem145 Slc38a12 Pnpla6 Myc Sema4g Emb B3gat3
Cdr2l Nefh Gpr137 Vamp1 Jund Eif3k Slc4a8 Lhx5 Tpra1 Adora3 Ddx55 Aldh1a2 Nrbp1 Cbln2 Tmed4 Tsc22d4 Slc20a1 Pkd2l1 Chst8 Fkbp4 Paqr7 Mrps22 Stmn2 Tie1 Hdac7
Psmf1 Depdc5 Morf4l1 Mtss1 Whamm Hapln4 Prune2 Kat5 Ankrd9 Ankrd13d Kif3a Cstb Dync1i1 Slc27a4 Dgkq Ppp2r2b Me1 Gbf1 Aifm3 Sec24b Prmt7 G6pc3 Klhdc10 Scgn Camta1
Pank4 Kat8 Nkrf Crlf2 Scand1 Map2k3 Dtd1 Ociad1 Suds3 Sprr1a Kndc1 Plcxd2 Btd Tspan6 Auh Tcea2 Nr2e3 Dtx1 Zfhx4 Ghsr Maged2 Pip5kl1 Gjb6 Minar1 Ciao1
Prkra Flt3 Ankrd24 Ssbp1 Optn Snx32 Hjurp Slc36a4 Pip4p1 Ntng1 Tnrc6a Rragb Snap91 Ctif Dgcr2 Rwdd2a Zfp24 Marchf8 Szt2 Adamts2 Eml2 C2ORF42 Ift81 ZNF790 Cd83
Traf5 Taf1d Nap1l4 Jag2 Ppm1a Adcyap1 Cdc7 Bcl7b Fau Vwa5b2 Zcchc2 Plg Bend6 C15ORF27 Blmh Zbtb4 Stat1 Arhgdig Slc38a1 TAZ Trim66 Pam16 Wdr77 Galnt1 Ywhaq
Hdhd2 Pgap4 Kcnip1 Atp13a2 Pofut2 Zbtb24 Mif Rbm38 Atg2b Flnb Smyd2 Vars1 Apc2 Ttc39a Lsamp Ndufb4 Myb Ano10 Ets1 Prkar2a Sgo2a Efemp2 Apba1 Polr2m Map4k2
Clasp1 Cdan1 Hes3 NAT6 Ccdc136 Adam11 Gys1 Glrx Dvl3 Slc6a9 Elovl6 Nsun4 Akap12 Carmil2 Calb2 Ankrd33 Arhgap12 Eif1b Olfm1 Disp2 Sfn Htra2 Alg2 Lypla1 Utp3
Ubr4 Prmt3 Gmps Poglut1 Cttn Slc61a1 B4galt5 Slbp Glrb Suox Exog Fggy Iqsec1 Ttc4 Cpne1 Nrn1 Cct8 Fgfr3 Klc4 Cr1l Tspan17 Kcnip4 Cept1 Hdac6 Mastl
Rere C16ORF13 Tead1 Phlpp2 Pak1 Hcrtr1 Ccdc61 Klc2 Acad9 Stxbp1 Ephb3 Ypel4 Scnn1g Lamtor2 Clybl Camsap3 Acss2 Kifc3 Prkn Fzd8 Vps18 Snrnp35 Adcy8 Mast1 Slc25a39
Ankrd55 Lig3 Cdh22 Mfsd6 Srp19 Hectd2 Relb Csdc2 Tonsl Apeh Letmd1 Rxylt1 Mthfsd Hexim2 Elp3 Siglece Tulp4 Yars1 Slc39a9 Ppm1g Ttll5 Vegfb Slc38a2 Abhd8 Pstk

Set: Striatum
